Organism: Rattus norvegicus
Source: Alliance of Genome Resources disease annotations
Evidence codes: IEA electronic annotation

Associated genes (1):
- Dpp4 (dipeptidylpeptidase 4): implicated via orthology, IEA based on DPP4 (Hsa), Dpp4 (Mmu); IEA based on DPP4 (Hsa)

Disease: Middle East respiratory syndrome
A Coronavirus infectious disease that is characterized by severe respiratory illness, including fever, cough, and shortness of breath and that has material basis in Middle East respiratory syndrome-related coronavirus (MERS-CoV, Betacoronavirus cameli).
Identifier: DOID:0080642
Synonyms: MERS; MERS (Middle East respiratory syndrome)
Parent terms: is a Coronavirus infectious disease
